Ulcer
Homo sapiens, Enrichr library DisGeNET

Set type: genes associated with a disease
Resource: https://www.disgenet.org

Genes (183):
ABO, ACSBG1, ADAM17, ADRB2, AGT, ANXA10, APAF1, APC, APOA4, APOC3, AQP8, ATG16L1, BCL2, BLOC1S2, BRAF, BRMS1, C20orf181, CALCA, CASP3, CAT, CBFA2T3, CCKBR, CCN1, CCNA2, CCND1,
CD79A, CDH1, CDKN1A, CDKN2A, CDKN2B, CHRM3, COX8A, CPOX, CSF2, CUX1, CXCL12, CXCL8, CXCR3, CYP1B1, CYP24A1, CYP2C19, CYP2C9, DCC, DDIT3, DEFB4A, DEFB4B, DMBT1, EGF, EGFL7, EGR1,
ELANE, EPHB2, F5, FABP4, FCGR3A, FCGR3B, FGF13, FGF2, FGF7, FLI1, FN1, FOXP1, GAST, GFAP, GH1, GSTM1, GSTT1, HFE, HGF, HIF1A, HLA-DQB1, IFIH1, IFN1@, IFNG, IL10,
IL17A, IL1A, IL1B, IL33, IL4, IL6, ING4, IRF4, KDR, KIT, KLK1, KRT10, KRT16, LEP, LPA, LTB4R2, LTO1, LYZ, MC1R, MCM6, MIR145, MIR150, MME, MMP1, MMP12,
MMP14, MMP2, MMP3, MMP7, MMP9, MPO, MT-CO1, MT-CO2, MTAP, MTHFR, MUC1, MUC2, MUC5AC, MUC6, MX1, NANOS2, NCOA3, NGF, NOD1, NOD2, NOS2, NOS3, NPR1, NRAS, NTSR1,
ODC1, PARP1, PDGFB, PDGFRA, PECAM1, PGC, PGF, PHIP, PLA2G4A, PLG, PLIN2, POLA1, PPIF, PPP3CA, PSEN2, PTGS1, PTGS2, RAC1, RAPH1, RARRES2, S100A8, S100A9, S100B, SAMHD1, SDC1,
SERPINB2, SERPINE1, SHH, SLCO1B1, SLCO2A1, SMN2, SOCS1, SOCS3, SOD2, TAS2R64P, TEK, TERT, TFF1, TFF2, TFF3, TFIP11, TGFB1, TGFBR2, TIMP2, TIMP3, TLR4, TNF, TNFRSF8, TNFSF14, TP53,
TRBV20OR9-2, TSPO, TYRP1, VCAM1, VDR, VEGFA, WEE1, WG
